Cuculus canorus: curated Gene Ontology annotations
Source: UniProt-GOA
Evidence codes: ISS sequence or structural similarity

DNA binding, bending (molecular function, GO:0008301)
- N303_07976 (High mobility group protein B3): enables, ISS
- N303_11848 (High mobility group protein B2): enables, ISS
- N303_02118 (HMG box domain-containing protein): enables, ISS

DNA-binding transcription factor binding (molecular function, GO:0140297)
- N303_02749 (c-SKI SMAD4-binding domain-containing protein): enables, ISS
- N303_05601 (Ski oncogene): enables, ISS
- N303_03466 (Eukaryotic translation initiation factor 4E): enables, ISS

G protein-coupled receptor activity (molecular function, GO:0004930)
- N303_01016 (G-protein coupled receptors family 1 profile domain-containing protein): enables, ISS

RNA polymerase II cis-regulatory region sequence-specific DNA binding (molecular function, GO:0000978)
- N303_07340 (Nuclear respiratory factor 1 NLS/DNA-binding dimerisation domain-containing protein): enables, ISS

all-trans-retinyl-ester hydrolase, 11-cis retinol forming activity (molecular function, GO:0052885)
- N303_09459 (Retinoid isomerohydrolase): enables, ISS

alpha-actinin binding (molecular function, GO:0051393)
- N303_07130 (Alpha-actinin-1): enables, ISS

aralkylamine N-acetyltransferase activity (molecular function, GO:0004059)
- N303_12330 (Serotonin N-acetyltransferase): enables, ISS (occurs in pineal body)

aryl hydrocarbon receptor binding (molecular function, GO:0017162)
- N303_12375 (Aryl hydrocarbon receptor nuclear translocator): enables, ISS

bubble DNA binding (molecular function, GO:0000405)
- N303_02118: enables, ISS

calcium ion binding (molecular function, GO:0005509)
- N303_08660 (Troponin C, slow skeletal and cardiac muscles): enables, ISS

carbon monoxide binding (molecular function, GO:0070025)
- N303_02805 (Myoglobin): enables, ISS

cardiolipin binding (molecular function, GO:1901612)
- N303_09459: enables, ISS

choline O-acetyltransferase activity (molecular function, GO:0004102)
- N303_11706 (Choline O-acetyltransferase): enables, ISS

cis-regulatory region sequence-specific DNA binding (molecular function, GO:0000987)
- N303_11848: enables, ISS

core promoter sequence-specific DNA binding (molecular function, GO:0001046)
- N303_12375: enables, ISS
- N303_02461 (Aryl hydrocarbon receptor repressor): enables, ISS

enzyme binding (molecular function, GO:0019899)
- N303_03466: enables, ISS

eukaryotic initiation factor 4G binding (molecular function, GO:0031370)
- N303_03466: enables, ISS

four-way junction DNA binding (molecular function, GO:0000400)
- N303_07976: enables, ISS
- N303_11848: enables, ISS
- N303_02118: enables, ISS

non-sequence-specific DNA binding, bending (molecular function, GO:0044378)
- N303_02118: enables, ISS

nuclear estrogen receptor activity (molecular function, GO:0030284)
- N303_03931 (Estrogen receptor): enables, ISS

nuclear receptor activity (molecular function, GO:0004879)
- N303_06290 (Aryl hydrocarbon receptor): enables, ISS

oxygen binding (molecular function, GO:0019825)
- N303_02805: enables, ISS

peptide hormone binding (molecular function, GO:0017046)
- N303_01016: enables, ISS

phosphatidylcholine binding (molecular function, GO:0031210)
- N303_09459: enables, ISS

phosphatidylinositol-4,5-bisphosphate phospholipase C activity (molecular function, GO:0004435)
- N303_01210 (Phosphoinositide phospholipase C): enables, ISS

phosphatidylserine binding (molecular function, GO:0001786)
- N303_09459: enables, ISS

protein domain specific binding (molecular function, GO:0019904)
- N303_02749: enables, ISS
- N303_05601: enables, ISS

protein heterodimerization activity (molecular function, GO:0046982)
- N303_12375: enables, ISS
- N303_02461: enables, ISS

protein homodimerization activity (molecular function, GO:0042803)
- N303_07130: enables, ISS
- N303_02749: enables, ISS
- N303_05601: enables, ISS
- N303_14490 (Rhodopsin): enables, ISS
- N303_07340: enables, ISS

sequence-specific DNA binding (molecular function, GO:0043565)
- N303_02749: enables, ISS
- N303_05601: enables, ISS

supercoiled DNA binding (molecular function, GO:0097100)
- N303_02118: enables, ISS

transcription corepressor activity (molecular function, GO:0003714)
- N303_10673 (Histone deacetylase): enables, ISS

transmembrane signaling receptor activity (molecular function, GO:0004888)
- N303_01016: enables, ISS

tyrosine 3-monooxygenase activity (molecular function, GO:0004511)
- N303_00172 (Tyrosine 3-monooxygenase): enables, ISS

vinculin binding (molecular function, GO:0017166)
- N303_07130: enables, ISS
- N303_09727 (Paxillin): enables, ISS

voltage-gated monoatomic ion channel activity (molecular function, GO:0005244)
- N303_06745 (Tyrosine-protein kinase receptor): enables, ISS

apical part of cell (cellular component, GO:0045177)
- N303_04764 (Orexin receptor type 2): located in, ISS (part of proventriculus; part of mesentery of jejunum; part of ileal epithelium; part of caecum epithelium; part of nerve fiber)
- N303_12243 (Alpha-1,4 glucan phosphorylase): located in, ISS (part of retinal ganglion cell)

aryl hydrocarbon receptor complex (cellular component, GO:0034751)
- N303_12375: part of, ISS

axon (cellular component, GO:0030424)
- N303_08436 (Neuronal acetylcholine receptor subunit alpha-7): located in, ISS (part of midbrain; part of diencephalic nucleus; part of neuropil)

bicellular tight junction (cellular component, GO:0005923)
- N303_07130: located in, ISS

brush border (cellular component, GO:0005903)
- N303_09269 (Vinculin): located in, ISS

cell body (cellular component, GO:0044297)
- N303_13384 (Actin, alpha skeletal muscle): located in, ISS (part of mesenchymal stem cell)
- N303_10573 (Actin, alpha cardiac muscle 1): located in, ISS (part of mesenchymal stem cell)
- N303_13154 (Actin, gamma-enteric smooth muscle): located in, ISS (part of mesenchymal stem cell)
- N303_09192 (Actin, aortic smooth muscle): located in, ISS (part of mesenchymal stem cell)

cell leading edge (cellular component, GO:0031252)
- N303_07130: located in, ISS
- N303_06462 (Cysteine and glycine-rich protein 1): located in, ISS

chromatin (cellular component, GO:0000785)
- N303_11848: located in, ISS

cytoplasm (cellular component, GO:0005737)
- N303_15491 (Histidine kinase/HSP90-like ATPase domain-containing protein): located in, ISS
- N303_08436: located in, ISS (part of midbrain; part of diencephalic nucleus; part of neuropil)
- N303_11848: located in, ISS
- N303_13384: located in, ISS (part of mesenchymal stem cell)
- N303_06462: located in, ISS
- N303_00172: located in, ISS (part of adrenal medulla)
- N303_10893 (Glucocorticoid receptor): located in, ISS
- N303_06290: located in, ISS
- N303_03466: located in, ISS
- N303_01298 (Aquaporin-5): located in, ISS (part of crypt of Lieberkuhn of jejunum)
- N303_10573: located in, ISS (part of mesenchymal stem cell)
- N303_02805: located in, ISS (part of pigmented layer of retina; part of outer plexiform layer of retina; part of retinal ganglion cell; part of camera-type eye photoreceptor cell)
- N303_13154: located in, ISS (part of mesenchymal stem cell)
- N303_07114 (Eukaryotic translation initiation factor 2 subunit 1): located in, ISS
- N303_09192: located in, ISS (part of mesenchymal stem cell)

cytoskeleton (cellular component, GO:0005856)
- N303_00828 (Actin, cytoplasmic 1): located in, ISS

cytosol (cellular component, GO:0005829)
- N303_09770 (Cryptochrome-1): located in, ISS (part of retinal cone cell)

dendrite (cellular component, GO:0030425)
- N303_08436: located in, ISS (part of midbrain; part of diencephalic nucleus; part of neuropil)

dense body (cellular component, GO:0097433)
- N303_07130: located in, ISS
- N303_00828: located in, ISS
- N303_07148 (Desmin): located in, ISS

extracellular region (cellular component, GO:0005576)
- N303_11848: located in, ISS
- N303_01651 (Growth/differentiation factor 8): located in, ISS
- N303_03800 (Hedgehog protein): located in, ISS
- N303_12259 (Ribosome receptor lysine/proline rich domain-containing protein): located in, ISS
- N303_03656 (Thyroglobulin type-1 domain-containing protein): located in, ISS

filopodium (cellular component, GO:0030175)
- N303_13384: located in, ISS (part of mesenchymal stem cell)
- N303_10573: located in, ISS (part of mesenchymal stem cell)
- N303_13154: located in, ISS (part of mesenchymal stem cell)
- N303_09192: located in, ISS (part of mesenchymal stem cell)

focal adhesion (cellular component, GO:0005925)
- N303_07130: located in, ISS
- N303_00828: located in, ISS
- N303_06462: located in, ISS
- N303_09727: located in, ISS

inner dense plaque of desmosome (cellular component, GO:0090637)
- N303_07130: located in, ISS
- N303_09269: located in, ISS

intermediate filament (cellular component, GO:0005882)
- N303_07148: located in, ISS

lamellipodium (cellular component, GO:0030027)
- N303_07130: located in, ISS
- N303_13384: located in, ISS (part of mesenchymal stem cell)
- N303_10573: located in, ISS (part of mesenchymal stem cell)
- N303_13154: located in, ISS (part of mesenchymal stem cell)
- N303_09192: located in, ISS (part of mesenchymal stem cell)

lateral plasma membrane (cellular component, GO:0016328)
- N303_07130: located in, ISS

membrane (cellular component, GO:0016020)
- N303_08678 (Guanine nucleotide-binding protein G(T) subunit alpha-1): located in, ISS (part of pinealocyte; part of pineal body)
- N303_09459: located in, ISS

nucleus (cellular component, GO:0005634)
- N303_15491: located in, ISS
- N303_04507 (Actin-related protein 6): located in, ISS
- N303_11848: located in, ISS
- N303_02749: located in, ISS
- N303_07618 (Prospero domain-containing protein): located in, ISS
- N303_05601: located in, ISS
- N303_10893: located in, ISS
- N303_06290: located in, ISS
- N303_07340: located in, ISS
- N303_03931: located in, ISS (part of left ovary; part of germinal epithelium of ovary; part of primordial ovarian follicle; part of granulosa cell layer; part of right ovary)

outer dense plaque of desmosome (cellular component, GO:0090636)
- N303_07130: located in, ISS
- N303_09269: located in, ISS

perikaryon (cellular component, GO:0043204)
- N303_08436: located in, ISS (part of midbrain; part of diencephalic nucleus; part of neuropil)

perinuclear region of cytoplasm (cellular component, GO:0048471)
- N303_04764: located in, ISS (part of proventriculus; part of mesentery of jejunum; part of ileal epithelium; part of caecum epithelium; part of nerve fiber)
- N303_03466: located in, ISS
- N303_12259: located in, ISS
- N303_12243: located in, ISS (part of inner nuclear layer of retina)

photoreceptor disc membrane (cellular component, GO:0097381)
- N303_09770: located in, ISS (part of retinal cone cell)

photoreceptor outer segment (cellular component, GO:0001750)
- N303_14490: located in, ISS (part of retina)

photoreceptor outer segment membrane (cellular component, GO:0042622)
- N303_09770: located in, ISS (part of retinal cone cell)

plasma membrane (cellular component, GO:0005886)
- N303_00828: located in, ISS
- N303_04298 (Actin, cytoplasmic type 5): located in, ISS
- N303_01016: located in, ISS
- N303_09727: located in, ISS
- N303_15617 (Protein kinase C alpha type): located in, ISS
- N303_09269: located in, ISS

sarcolemma (cellular component, GO:0042383)
- N303_07130: located in, ISS

secretory granule (cellular component, GO:0030141)
- N303_12259: located in, ISS

smooth muscle dense body (cellular component, GO:0030486)
- N303_07130: located in, ISS

stress fiber (cellular component, GO:0001725)
- N303_07130: located in, ISS
- N303_06462: located in, ISS
- N303_09727: located in, ISS

terminal web (cellular component, GO:1990357)
- N303_07130: located in, ISS
- N303_09269: located in, ISS

transcription regulator complex (cellular component, GO:0005667)
- N303_12375: part of, ISS
- N303_02749: part of, ISS
- N303_02461: part of, ISS
- N303_05601: part of, ISS

zonula adherens (cellular component, GO:0005915)
- N303_07130: located in, ISS
- N303_09269: located in, ISS

DNA geometric change (biological process, GO:0032392)
- N303_07976: involved in, ISS
- N303_11848: involved in, ISS
- N303_02118: involved in, ISS

absorption of visible light (biological process, GO:0016038)
- N303_11115 (Rhodopsin): involved in, ISS

anterior/posterior pattern specification (biological process, GO:0009952)
- N303_03800: involved in, ISS

atrioventricular valve formation (biological process, GO:0003190)
- N303_06190 (Olfactomedin-like domain-containing protein): involved in, ISS

calcium-mediated signaling (biological process, GO:0019722)
- N303_01016: involved in, ISS

cardiac epithelial to mesenchymal transition (biological process, GO:0060317)
- N303_06190: involved in, ISS

chondroblast differentiation (biological process, GO:0060591)
- N303_03800: involved in, ISS

chondrocyte development (biological process, GO:0002063)
- N303_06772 (receptor protein serine/threonine kinase): involved in, ISS

chondrocyte differentiation (biological process, GO:0002062)
- N303_03800: involved in, ISS

commissural neuron axon guidance (biological process, GO:0071679)
- N303_03800: involved in, ISS

courtship behavior (biological process, GO:0007619)
- N303_00172: involved in, ISS

defense response to Gram-negative bacterium (biological process, GO:0050829)
- N303_11848: involved in, ISS

defense response to Gram-positive bacterium (biological process, GO:0050830)
- N303_11848: involved in, ISS

embryonic limb morphogenesis (biological process, GO:0030326)
- N303_03800: involved in, ISS

embryonic pattern specification (biological process, GO:0009880)
- N303_03800: involved in, ISS

embryonic retina morphogenesis in camera-type eye (biological process, GO:0060059)
- N303_03800: involved in, ISS

endochondral bone morphogenesis (biological process, GO:0060350)
- N303_06772: involved in, ISS
- N303_08497 (Bone morphogenetic protein receptor type-2): involved in, ISS

epithelial to mesenchymal transition involved in endocardial cushion formation (biological process, GO:0003198)
- N303_12259: involved in, ISS

fibroblast growth factor production (biological process, GO:0090269)
- N303_03800: involved in, ISS

floor plate formation (biological process, GO:0021508)
- N303_03800: involved in, ISS

grooming behavior (biological process, GO:0007625)
- N303_00172: involved in, ISS

growth plate cartilage chondrocyte growth (biological process, GO:0003430)
- N303_03800: involved in, ISS

heat generation (biological process, GO:0031649)
- N303_04215 (5'-AMP-activated protein kinase catalytic subunit alpha-1): involved in, ISS

homeostasis of number of retina cells (biological process, GO:0048877)
- N303_03800: involved in, ISS

inflammatory response to antigenic stimulus (biological process, GO:0002437)
- N303_11848: involved in, ISS

light absorption (biological process, GO:0016037)
- N303_14490: involved in, ISS
- N303_11115: involved in, ISS

mRNA stabilization (biological process, GO:0048255)
- N303_10543 (Glucagon / GIP / secretin / VIP family domain-containing protein): involved in, ISS

mesenchyme migration (biological process, GO:0090131)
- N303_13384: involved in, ISS
- N303_10573: involved in, ISS
- N303_13154: involved in, ISS
- N303_09192: involved in, ISS

muscle cell proliferation (biological process, GO:0033002)
- N303_01651: involved in, ISS

negative regulation of BMP signaling pathway (biological process, GO:0030514)
- N303_03800: involved in, ISS

negative regulation of DNA-templated transcription (biological process, GO:0045892)
- N303_02749: involved in, ISS
- N303_02461: involved in, ISS

negative regulation of appetite (biological process, GO:0032099)
- N303_07172 (Glucagon / GIP / secretin / VIP family domain-containing protein): involved in, ISS

negative regulation of chondrocyte proliferation (biological process, GO:1902731)
- N303_06772: involved in, ISS

negative regulation of gene expression (biological process, GO:0010629)
- N303_03575 (Hepatocyte growth factor): involved in, ISS (occurs in skeletal muscle satellite cell); involved in, ISS
- N303_11848: involved in, ISS
- N303_06190: involved in, ISS

negative regulation of myoblast proliferation (biological process, GO:2000818)
- N303_01651: involved in, ISS

negative regulation of satellite cell differentiation (biological process, GO:1902725)
- N303_03575: involved in, ISS
- N303_01651: involved in, ISS
- N303_08070 (Glypican-1): involved in, ISS

negative regulation of skeletal muscle satellite cell proliferation (biological process, GO:1902723)
- N303_01651: involved in, ISS
- N303_08070: involved in, ISS

optic cup formation involved in camera-type eye development (biological process, GO:0003408)
- N303_03800: involved in, ISS

optic nerve morphogenesis (biological process, GO:0021631)
- N303_03800: involved in, ISS

positive regulation of DNA-templated transcription (biological process, GO:0045893)
- N303_06290: involved in, ISS

positive regulation of alkaline phosphatase activity (biological process, GO:0010694)
- N303_03800: involved in, ISS

positive regulation of cartilage development (biological process, GO:0061036)
- N303_06772: involved in, ISS
- N303_08497: involved in, ISS

positive regulation of epithelial to mesenchymal transition (biological process, GO:0010718)
- N303_06190: involved in, ISS

positive regulation of gene expression (biological process, GO:0010628)
- N303_03575: involved in, ISS (occurs in skeletal muscle satellite cell); involved in, ISS
- N303_11848: involved in, ISS
- N303_13384: involved in, ISS (has input UniProtKB:E1C3A6)
- N303_06190: involved in, ISS
- N303_03800: involved in, ISS
- N303_10573: involved in, ISS (has input UniProtKB:E1C3A6)
- N303_13154: involved in, ISS (has input UniProtKB:E1C3A6)
- N303_03931: involved in, ISS
- N303_09192: involved in, ISS (has input UniProtKB:E1C3A6)

positive regulation of neural retina development (biological process, GO:0061075)
- N303_03800: involved in, ISS

positive regulation of osteoblast differentiation (biological process, GO:0045669)
- N303_03800: involved in, ISS

positive regulation of protein phosphorylation (biological process, GO:0001934)
- N303_03575: involved in, ISS (occurs in skeletal muscle satellite cell)

positive regulation of skeletal muscle satellite cell differentiation (biological process, GO:1902726)
- N303_08070: involved in, ISS

positive regulation of skeletal muscle satellite cell proliferation (biological process, GO:1902724)
- N303_03575: involved in, ISS
- N303_08070: involved in, ISS

prolactin secretion (biological process, GO:0070459)
- N303_10543: involved in, ISS

protein homotrimerization (biological process, GO:0070207)
- N303_14490: involved in, ISS

protein sumoylation (biological process, GO:0016925)
- N303_08500 (Small ubiquitin-related modifier): involved in, ISS

proteoglycan biosynthetic process (biological process, GO:0030166)
- N303_06772: involved in, ISS
- N303_08497: involved in, ISS

regulation of apoptosis involved in tissue homeostasis (biological process, GO:0060785)
- N303_03800: involved in, ISS

regulation of dendrite extension (biological process, GO:1903859)
- N303_06745: involved in, ISS

regulation of gene expression (biological process, GO:0010468)
- N303_03800: involved in, ISS

regulation of neural precursor cell proliferation (biological process, GO:2000177)
- N303_03800: involved in, ISS

regulation of neurogenesis (biological process, GO:0050767)
- N303_11848: involved in, ISS

regulation of stem cell proliferation (biological process, GO:0072091)
- N303_11848: involved in, ISS

response to acadesine (biological process, GO:1904101)
- N303_04215: involved in, ISS

response to antibiotic (biological process, GO:0046677)
- N303_15491: involved in, ISS

response to cold (biological process, GO:0009409)
- N303_15491: involved in, ISS
- N303_10047 (60 kDa heat shock protein, mitochondrial): involved in, ISS
- N303_00785 (Heat shock 70 kDa protein): involved in, ISS

response to dexamethasone (biological process, GO:0071548)
- N303_13053 (Solute carrier family 2, facilitated glucose transporter member 1): involved in, ISS (occurs in myoblast)

response to growth hormone (biological process, GO:0060416)
- N303_11706: involved in, ISS (occurs in cholinergic neuron; occurs in spinal cord)
- N303_00172: involved in, ISS (occurs in brain)

response to heat (biological process, GO:0009408)
- N303_15491: involved in, ISS
- N303_10893: involved in, ISS
- N303_00785: involved in, ISS

response to insulin (biological process, GO:0032868)
- N303_13053: involved in, ISS (occurs in myoblast)

response to light stimulus (biological process, GO:0009416)
- N303_08678: involved in, ISS (part of pinealocyte; part of pineal body)

response to lipopolysaccharide (biological process, GO:0032496)
- N303_11848: involved in, ISS

response to retinoic acid (biological process, GO:0032526)
- N303_03800: involved in, ISS

response to xenobiotic stimulus (biological process, GO:0009410)
- N303_12375: involved in, ISS
- N303_06290: involved in, ISS

retina homeostasis (biological process, GO:0001895)
- N303_03800: involved in, ISS

retinal pigment epithelium development (biological process, GO:0003406)
- N303_03800: involved in, ISS

sarcomere organization (biological process, GO:0045214)
- N303_07130: involved in, ISS (occurs in skeletal muscle myoblast)

self proteolysis (biological process, GO:0097264)
- N303_03800: involved in, ISS

skeletal muscle fiber development (biological process, GO:0048741)
- N303_07130: involved in, ISS (occurs in skeletal muscle myoblast)

skeletal muscle satellite cell migration (biological process, GO:1902766)
- N303_08688 (Transforming protein RhoA): involved in, ISS
- N303_04986 (Rho-related GTP-binding protein RhoC): involved in, ISS

social behavior (biological process, GO:0035176)
- N303_00172: involved in, ISS

spinal cord dorsal/ventral patterning (biological process, GO:0021513)
- N303_03800: involved in, ISS

tissue development (biological process, GO:0009888)
- N303_03800: involved in, ISS

vocalization behavior (biological process, GO:0071625)
- N303_00172: involved in, ISS

wound healing, spreading of cells (biological process, GO:0044319)
- N303_08688: involved in, ISS
- N303_04986: involved in, ISS
